Relations of Homo sapiens C2orf88 in curated interaction databases, through Pathway Commons

C2orf88 interacts with ARMC7 (IntAct/BioGRID) [PMID 21988832]; BATF2 (IntAct/BioGRID) [PMID 21988832]; CENPP (IntAct/BioGRID) [PMID 32296183]; DDX39A (BioGRID) [PMID 32393512]; FBXO7 (BioGRID) [PMID 27503909]; FBXW8 (BioGRID) [PMID 31343991]; MYOD1 (IntAct/BioGRID) [PMID 21988832]; NFKBIL1 (IntAct/BioGRID) [PMID 21988832]; PRKACA (IntAct/BioGRID) [PMID 23455922]; PRKACB (IntAct/BioGRID) [PMID 32707033]; PRKAR1A (IntAct/BioGRID/HPRD) [PMID 16189514, 31515488, 32296183]; PRKAR2B (IntAct/BioGRID) [PMID 32296183]; RALGPS1 (IntAct/BioGRID) [PMID 21988832]; TDP2 (IntAct/BioGRID) [PMID 21988832]; TRIM25 (BioGRID) [PMID 29117863]; ZMIZ2 (IntAct/BioGRID) [PMID 25416956].